Gene set: GOBP_TELOMERE_CAPPING
Species: Mus musculus
Database: MSigDB 2026.2.Mm, GO biological process
Description: telomere capping
Exact source: GO:0016233

Members (27):
Hnrnpd, Ercc1, Tnks2, Pot1b, Terf2ip, Potefam3a, Rtel1, Pot1a, Prkdc, Hnrnpa2b1, Acd, Nbn, Dclre1b, Nabp2, Rad50, Tnks, Spdya, Terf2, Cdk2, Atm, Ankrd66, Smg6, Terf1, Ercc4, Stn1,
Mre11a, Tinf2
